Organism: Arabidopsis thaliana
Source: Gene Ontology annotations
Aspect: molecular function
Evidence codes: IEA electronic annotation

Genes annotated directly (1):
- AT2G40570: enables, IEA

GO term: tRNA adenosine(64)-2'-O-ribosylphosphate transferase activity
Catalysis of the transfer of a phosphoribosyl group from 5'-phosphoribosyl-1'-pyrophosphate to position 64 of initiator tRNA.
Identifier: GO:0043399
Synonyms: initiator tRNA phosphoribosyl-transferase activity; tRNA A64-2'-O-ribosylphosphate transferase activity
Parent terms: is a pentosyltransferase activity; is a catalytic activity, acting on a tRNA
